Organism: Mus musculus
Source: CellMarker 2.0
Tissue: Lung
Condition: normal

Marker genes (4):
- Pdpn (podoplanin): experiment (PMID 31941839, 33599610)
- Ager (advanced glycosylation end product-specific receptor): experiment (PMID 31941839)
- Hopx (HOP homeobox): experiment (PMID 31941839, 33599610)
- Sftpc (surfactant associated protein C): experiment (PMID 31941839)

Cell type: Alveolar epithelial cell Type 1, Lung
Papers: Interleukin-13 disrupts type 2 pneumocyte stem cell activity. JCI insight 2020 (PMID 31941839) | Short-term exposure to intermittent hypoxia leads to changes in gene expression seen in chronic pulmonary disease. eLife 2021 (PMID 33599610)
